Organism: Mus musculus
Source: DIANA-TarBase v9

Targets supported by HITS-CLIP (279):
2310022A10Rik, 4833439L19Rik, Aamp, Abhd13, Acox1, Aff4, Agps, Akap9, Alpk2, Ankrd17, Ankrd28, Ankrd52, Ap2b1, Apob, Appbp2, Arfgef1, Arhgef10l, Arid1a, Arid5b, Arl8b, Asah1, Ash1l, Atp5f1b, Atp6ap1, Atxn1l,
AU040320, Bach2, Bcl2l11, Birc6, C1galt1c1, Canx, Cap1, Casq2, Cbx5, Ccar1, Ccdc47, Cct7, Cd164, Cert1, Chd1, Chd7, Chd9, Chuk, Clcn3, Cmya5, Cnot6, Cog3, Cp, Cpt2, Crk,
Crp, Cuedc1, Cul4b, Dag1, Dagla, Dbt, Dcaf7, Dcun1d4, Ddt, Ddx17, Ddx3y, Dido1, Dnm1l, Dock10, Dpyd, Eea1, Eif4a2, Eif4e, Ensa, Ep400, Epc2, Eps15, Fam135a, Fam53c, Fam91a1,
Fasn, Fcer1g, Fgf1, Fhip2a, Flvcr1, Fmc1, Fnbp1l, Fut8, Fxr1, Gadd45b, Gbe1, Gcdh, Gcsh, Ggnbp2, Ggta1, Gm20441, Gm20547, Gnpat, Gpam, Gpr107, Grina, Gsk3b, Haao, Hacl1, Hectd1,
Hmg20a, Hnrnpab, Hnrnpr, Hps5, Hsd3b5, Hsp90ab1, Hycc2, Igf1, Impdh1, Inpp4a, Ipo8, Ireb2, Ist1, Itga5, Itm2b, Itpripl2, Itsn1, Kctd12, Kctd15, Kdm3a, Kif5b, Kmt2d, Kpnb1, Lmbrd2, Lmnb2,
Lrp1, Lrrk2, Lsm14a, Lurap1l, Macf1, Mapk1, Marchf6, Mbnl1, Mbtd1, Me1, Mfsd11, Mmp15, Mpdu1, Mrpl12, Msl2, Msn, Mtdh, Mylk4, Myo5a, Nabp1, Nat8f2, Nbr1, Ncoa2, Ndfip1, Neb,
Nid2, Nptn, Nr3c1, Nras, Nrros, Nup153, Opa1, Orc5, Otud1, Pah, Pals2, Pan3, Paqr9, Pdk4, Pdlim5, Pi4kb, Pias1, Pip4p2, Plcxd2, Pnn, Pnpla2, Pou2f1, Ppargc1a, Ppip5k2, Ppp1cb,
Ppp1r12a, Ppp3ca, Ppp4c, Ppp4r2, Prpf8, Prpsap1, Psmd11, Psmd4, Psme4, Ptbp1, Pum1, Qser1, Rab10, Rab14, Rab7, Rap1b, Rapgef5, Rbm25, Rc3h2, Rhoq, Rnase4, Rnf13, Rnf149, Rps6kb1, Ryr2,
Sars1, Scaf8, Scamp5, Scarb2, Scube2, Scyl3, Sec62, Selenot, Serpina11, Setd5, Setx, Sf1, Skil, Slc33a2, Slc38a4, Slc5a3, Smoc1, Smpd1, Snx5, Son, Sppl2a, Sptb, Srcap, Srp19, Srsf2,
Ssr3, Stat3, Stau1, Styxl2, Supt6, Svil, Taok1, Tbl1xr1, Tcp11l2, Tex2, Tgfbr1, Tinagl1, Tle4, Tm9sf3, Tmem128, Tmem164, Tmem168, Tmem33, Tmpo, Tmx3, Tnpo1, Tns3, Tor1aip1, Tpp2, Trpm7,
Tut4, Ubfd1, Ubr4, Ubr5, Ugcg, Uqcrh, Usf3, Usp14, Usp2, Usp31, Vamp3, Vapa, Vcl, Vim, Wac, Wdr37, Wwp1, Xrcc6, Yap1, Yod1, Zbtb20, Zbtb7a, Zdhhc17, Zdhhc21, Zfhx3,
Zfp532, Zfp654, Zfr, Zhx1

Targets supported by qCLASH (1):
- Sez6l (seizure related 6 homolog like)

microRNA: mmu-let-7f-1-3p
